Gene set: gut
Species: Danio rerio
Database: FishEnrichr library Anatomy GeneRIF
Set type: genes linked to the term through PubMed papers that mention both

Genes (40):
crabp2b stmn2b yap1 emx3 crabp2a myo5b med24 slc2a2 pax3b notch1a ihha hnf1ba cdx1b zeb2b irf6 dld wnt3 nr1h3 myd88 fgf10b st3gal7 ghsra hnf4a zeb2a aldh8a1
ghrl fgfr2 agr2 rbp4 cav1 lgr4 fabp2 aldh1a3 fgf8a fgf10a sec31a nphp4 lgr6 cdx4 sec13
